# histone isonicotinyltransferase activity

Organism: Homo sapiens
Source: Gene Ontology annotations
Aspect: molecular function
Evidence codes: IDA direct assay

Catalysis of the reaction: isonicotinyl-CoA + histone = coA + N(6)-isonicotinyl-histone.

Genes annotated directly (1):
- EP300 (EP300 lysine acetyltransferase): enables, IDA PMID:34545082

Identifier: GO:0140230
Parent terms: is a histone modifying activity
